# regulation of muscle adaptation

Organism: Rattus norvegicus
Source: Gene Ontology annotations
Aspect: biological process
Evidence codes: IEA electronic annotation

Any process that modulates the frequency, rate or extent of muscle adaptation.

Genes annotated directly (1):
- Fbxo32 (F-box protein 32): involved in, IEA

Further genes annotated to more specific terms (142):
- Acacb (acetyl-CoA carboxylase beta)
- Actn3 (actinin alpha 3)
- Adcy10 (adenylate cyclase 10)
- Adk (adenosine kinase)
- Adra1a (adrenoceptor alpha 1A)
- Adra1b (adrenoceptor alpha 1B)
- Adrb1 (adrenoceptor beta 1)
- Agt (angiotensinogen)
- Aif1 (allograft inflammatory factor 1)
- Akap1 (A-kinase anchoring protein 1)
- Akap6 (A-kinase anchoring protein 6)
- Atp2a2 (ATPase sarcoplasmic/endoplasmic reticulum Ca2+ transporting 2)
- Atp2b4 (ATPase plasma membrane Ca2+ transporting 4)
- Becn1 (beclin 1)
- Bmp10 (bone morphogenetic protein 10)
- Camk2d (calcium/calmodulin-dependent protein kinase II delta)
- Casq1 (calsequestrin 1)
- Cav3 (caveolin 3)
- Ccn4 (cellular communication network factor 4)
- Cdk9 (cyclin-dependent kinase 9)
- Cmya5 (cardiomyopathy associated 5)
- Ctdp1 (CTD phosphatase subunit 1)
- Dag1 (dystroglycan 1)
- Ddx39b (DExD-box helicase 39B)
- Dmd (dystrophin)
- Ece1 (endothelin converting enzyme 1)
- Edn1 (endothelin 1)
- Ep300 (EP300 lysine acetyltransferase)
- Errfi1 (ERBB receptor feedback inhibitor 1)
- Fdps (farnesyl diphosphate synthase)
- Foxo1 (forkhead box O1)
- Foxo3 (forkhead box O3)
- Foxp1 (forkhead box P1)
- G6pd (glucose-6-phosphate dehydrogenase)
- Gata5 (GATA binding protein 5)
- Gdf1 (growth differentiation factor 1)
- Glrx3 (glutaredoxin 3)
- Gsk3a (glycogen synthase kinase 3 alpha)
- Gsk3b (glycogen synthase kinase 3 beta)
- Gsn (gelsolin)
- Gtf2i (general transcription factor II I)
- Gtf2ird1 (GTF2I repeat domain containing 1)
- Gtf2ird2 (GTF2I repeat domain containing 2)
- Hamp (hepcidin antimicrobial peptide)
- Hand2 (heart and neural crest derivatives expressed 2)
- Hdac4 (histone deacetylase 4)
- Igf1 (insulin-like growth factor 1)
- Igfbp5 (insulin-like growth factor binding protein 5)
- Il10 (interleukin 10)
- Il10ra (interleukin 10 receptor subunit alpha)
- Jund (JunD proto-oncogene, AP-1 transcription factor subunit)
- Kcnn4 (potassium calcium-activated channel subfamily N member 4)
- Klf4 (KLF transcription factor 4)
- Lmcd1 (LIM and cysteine-rich domains 1)
- Lmna (lamin A/C)
- Mef2a (myocyte enhancer factor 2a)
- Mef2c (myocyte enhancer factor 2C)
- Mir1 (microRNA 1)
- Mir101-2 (microRNA 101-2)
- Mir106a (microRNA 106a)
- Mir142 (microRNA 142)
- Mir145 (microRNA 145)
- Mir155 (microRNA 155)
- Mir17 (microRNA 17)
- Mir181d (microRNA 181d)
- Mir199a2 (microRNA 199a-2)
- Mir19a (microRNA 19a)
- Mir19b1 (microRNA 19b-1)
- Mir19b2 (microRNA 19b-2)
- Mir1a-1 (microRNA 1a-1)
- Mir208a (microRNA 208a)
- Mir21 (microRNA 21)
- Mir24-2 (microRNA 24-2)
- Mir25 (microRNA 25)
- Mir450a1 (microRNA 450a-1)
- Mir451a (microRNA 451a)
- Mlip (muscular LMNA-interacting protein)
- Mrgprd (MAS related GPR family member D)
- Mrtfa (myocardin related transcription factor A)
- Mtmr4 (myotubularin related protein 4)
- Mtor (mechanistic target of rapamycin kinase)
- Mtpn (myotrophin)
- Myh7 (myosin heavy chain 7)
- Mymk (myomaker, myoblast fusion factor)
- Myocd (myocardin)
- Myog (myogenin)
- Nedd4 (NEDD4 E3 ubiquitin protein ligase)
- Nfatc1 (nuclear factor of activated T-cells 1)
- Nfatc3 (nuclear factor of activated T-cells 3)
- Nol3 (nucleolar protein 3)
- Nos3 (nitric oxide synthase 3)
- Notch1 (notch receptor 1)
- Nr3c1 (nuclear receptor subfamily 3, group C, member 1)
- Nr4a3 (nuclear receptor subfamily 4, group A, member 3)
- Oga (O-GlcNAcase)
- P2rx4 (purinergic receptor P2X 4)
- Pak1 (p21 (RAC1) activated kinase 1)
- Parp1 (poly (ADP-ribose) polymerase 1)
- Parp2 (poly (ADP-ribose) polymerase 2)
- Pde5a (phosphodiesterase 5A)
- Pde9a (phosphodiesterase 9A)
- Pi16 (peptidase inhibitor 16)
- Pin1 (peptidylprolyl cis/trans isomerase, NIMA-interacting 1)
- Ppara (peroxisome proliferator activated receptor alpha)
- Ppard (peroxisome proliferator-activated receptor delta)
- Pparg (peroxisome proliferator-activated receptor gamma)
- Ppargc1a (PPARG coactivator 1 alpha)
- Ppp3ca (protein phosphatase 3 catalytic subunit alpha)
- Prkag3 (protein kinase AMP-activated non-catalytic subunit gamma 3)
- Prkca (protein kinase C, alpha)
- Ptk2 (protein tyrosine kinase 2)
- Rbm10 (RNA binding motif protein 10)
- Rgs2 (regulator of G-protein signaling 2)
- Rgs4 (regulator of G-protein signaling 4)
- Rock1 (Rho-associated coiled-coil containing protein kinase 1)
- Rock2 (Rho-associated coiled-coil containing protein kinase 2)
- Rps6kb1 (ribosomal protein S6 kinase B1)
- Runx1 (RUNX family transcription factor 1)
- Scn5a (sodium voltage-gated channel alpha subunit 5)
- Selenon (selenoprotein N)
- Sgca (sarcoglycan, alpha)
- Sirt1 (sirtuin 1)
- Slc25a4 (solute carrier family 25 member 4)
- Slc9a1 (solute carrier family 9 member A1)
- Smad3 (SMAD family member 3)
- Smad4 (SMAD family member 4)
- Srl (sarcalumenin)
- Stub1 (STIP1 homology and U-box containing protein 1)
- Tead1 (TEA domain transcription factor 1)
- Tnfrsf1a (TNF receptor superfamily member 1A)
- Tnfrsf1b (TNF receptor superfamily member 1B)
- Tnnc1 (troponin C1, slow skeletal and cardiac type)
- Tnni1 (troponin I1, slow skeletal type)
- Tnnt1 (troponin T1, slow skeletal type)
- Tomm70 (translocase of outer mitochondrial membrane 70)
- Trim63 (tripartite motif containing 63)
- Trip10 (thyroid hormone receptor interactor 10)
- Trpc3 (transient receptor potential cation channel, subfamily C, member 3)
- Twf1 (twinfilin actin-binding protein 1)
- Utrn (utrophin)
- Yy1 (YY1 transcription factor)
- Zfp418 (zinc finger protein 418)

Identifier: GO:0043502
Parent terms: is a regulation of response to stimulus; is a regulation of muscle system process
Regulates: regulates muscle adaptation
Child terms with annotated genes: regulation of cardiac muscle hypertrophy (105); regulation of cardiac muscle adaptation (16); regulation of skeletal muscle adaptation (16); regulation of muscle atrophy (5); regulation of muscle hyperplasia (3); positive regulation of muscle adaptation (12); negative regulation of muscle adaptation (13); response to muscle activity involved in regulation of muscle adaptation (7); response to electrical stimulus involved in regulation of muscle adaptation (5); response to denervation involved in regulation of muscle adaptation (14); regulation of smooth muscle hypertrophy (2)
